skeletal muscle atrophy (GO:0014732)
Homo sapiens, miEAA, GO Annotations indirect mature

microRNAs (5):
hsa-miR-26a-5p, hsa-miR-346, hsa-miR-34a-5p, hsa-miR-629-5p, hsa-miR-7-5p
